RNA 2',3'-cyclic phosphatase activity
Mus musculus, Gene Ontology annotations

Catalysis of the reaction: a 3'-end 2',3'-cyclophospho-ribonucleotide-RNA + 2 H2O = a 3'-end ribonucleotide-RNA + phosphate + H+.

Identifier: GO:0160272
Parent terms: is a phosphatase activity; is a catalytic activity, acting on RNA
Aspect: molecular function
Evidence codes: IBA biological aspect of ancestor; IDA direct assay; IEA electronic annotation; ISO sequence orthology; ISS sequence or structural similarity

Genes annotated directly (2):
- Angel1 (angel homolog 1): enables, ISS; IBA; IEA; ISO
- Angel2 (angel homolog 2): enables, IDA PMID:36180430; IBA; IEA; ISO
